# Severe hypotonia-psychomotor developmental delay-strabismus-cardiac septal defect syndrome

Organism: Homo sapiens
Source: Orphanet rare diseases and associated genes

Severe hypotonia-psychomotor developmental delay-strabismus-cardiac septal defect syndrome is a rare, genetic, non-dystrophic congenital myopathy disorder characterized by a neonatal-onset of severe generalized hypotonia associated with mild psychomotor delay, congenital strabismus with abducens nerve palsy, and atrial and/or ventricular septal defects. Cryptorchidism is commonly reported in male patients and muscle biopsy typically reveals increased variability in muscle fiber size.

Associated genes (1):
- CCDC174 (coiled-coil domain containing 174): disease-causing germline mutation(s), PMID:26358778

Identifier: ORPHA:467176
Parent terms: is a Rare syndrome with cardiac malformations; is a Congenital myopathy; is a Syndromic genetic disorder with strabismus; is a Syndromic disorder with strabismus
